MZ7-MEL
Homo sapiens, Harmonizome dataset COSMIC Cell Line Gene Mutation Profiles

Set type: cell line
Association: gene-cell line associations by mutation of gene in cell line
Measurement: gene mutation by data aggregation

Genes (2990):
A1BG, AACS, ABCA1, ABCA10, ABCA12, ABCA2, ABCA3, ABCC1, ABCC10, ABCC11, ABCC12, ABCC8, ABCD4, ABCF1, ABCF3, ABHD16A, ABL1, ABLIM1, ABR, ACACA, ACACB, ACAD9, ACADVL, ACAN, ACOT11,
ACOT12, ACOT7, ACP6, ACSF2, ACSL1, ACSL5, ACSM1, ACSS1, ACTA1, ACTL6A, ACTN2, ACTR5, ACTRT3, ACVR1, ACVRL1, ADAD1, ADAM15, ADAM20, ADAM21, ADAMTS10, ADAMTS12, ADAMTS14, ADAMTS16, ADAMTS18, ADAMTS2,
ADAMTS7, ADAMTSL3, ADAP2, ADARB2, ADCY10, ADCY2, ADCY8, ADD3, ADGRA1, ADGRA3, ADGRB3, ADGRD1, ADGRE1, ADGRE3, ADGRE4P, ADGRF3, ADGRG3, ADGRG4, ADGRG6, ADGRL3, ADHFE1, ADIPOR2, ADNP, ADNP2, ADPGK,
ADPRHL1, AFAP1, AFAP1L1, AFAP1L2, AFDN, AFF2, AFF3, AFF4, AFG2A, AFG2B, AFM, AGBL1, AGPAT2, AGPAT3, AGRN, AGXT, AHCTF1, AHNAK, AHNAK2, AIDA, AIFM3, AKAP12, AKAP3, AKAP9, AKNAD1,
AKR7L, AKT3, ALDH16A1, ALDH1L2, ALDOB, ALK, ALKBH1, ALMS1, ALOX15, ALPG, ALS2, ALS2CL, AMBN, AMBRA1, AMER3, AMIGO3, AMPD1, AMZ1, ANAPC13, ANGPT1, ANGPT4, ANGPTL2, ANK3, ANKFN1, ANKFY1,
ANKHD1, ANKHD1-EIF4EBP3, ANKLE2, ANKMY1, ANKRD12, ANKRD17, ANKRD28, ANKRD30A, ANKRD31, ANKRD35, ANKRD36, ANKRD36C, ANKRD44, ANKRD52, ANKS1B, ANO2, ANO4, ANO6, ANO7, ANO9, ANOS1, ANTXR1, ANXA1, ANXA13, AP1B1,
AP2B1, AP3D1, AP3S1, AP4B1, AP4M1, AP5Z1, APBA2, APBB1IP, APBB2, APC, APLP1, APOB, APOBEC4, APOH, APOL4, APOLD1, APP, APPBP2, AQP10, ARAP2, ARCN1, ARFGAP1, ARFGAP3, ARHGAP10, ARHGAP11A,
ARHGAP11B, ARHGAP21, ARHGAP23, ARHGAP29, ARHGAP30, ARHGAP31, ARHGAP42, ARHGDIA, ARHGEF17, ARHGEF18, ARHGEF19, ARHGEF25, ARHGEF3, ARHGEF38, ARHGEF4, ARID1B, ARID4B, ARIH2, ARL13B, ARL6IP6, ARMC9, ARNT2, ARPC1B, ARRDC1, ARRDC2,
ARSF, ART3, ARTN, ARV1, ARVCF, ASAP2, ASB11, ASB14, ASB15, ASB4, ASH1L, ASIC3, ASNS, ASPM, ASTL, ASTN1, ASTN2, ASXL3, ATAD2, ATE1, ATF3, ATF7IP, ATG10, ATG2B, ATG5,
ATIC, ATL3, ATMIN, ATOSA, ATOSB, ATP10A, ATP10D, ATP13A4, ATP13A5, ATP1A2, ATP1B4, ATP2A1, ATP2B2, ATP2B4, ATP6V0A2, ATP6V0B, ATP6V0E2, ATP6V1B1, ATP7A, ATP8A1, ATP8B2, ATP9B, ATPSCKMT, ATR, ATRN,
ATRNL1, ATRX, ATXN2, ATXN3L, ATXN7, AURKA, AXDND1, AXL, B3GALNT2, B3GALT2, B3GNT6, B4GALNT3, B4GALT3, BAIAP3, BAZ1A, BBS1, BBS9, BCAN, BCAS3, BCKDHA, BCKDHB, BCL2L13, BCL2L14, BCL6B, BCO2,
BDNF, BDP1, BEGAIN, BEND7, BEST1, BHLHE40, BICD2, BIN1, BIN2, BIRC3, BIRC6, BLNK, BLTP1, BMAL1, BMP3, BMPER, BMPR1B, BNC1, BNIP3, BOC, BOD1L1, BOLL, BORCS8-MEF2B, BPGM, BPIFC,
BPTF, BRAF, BRAT1, BRCA1, BRCA2, BRD10, BRINP2, BRMS1L, BRSK1, BRSK2, BRWD1, BSN, BST1, BTBD16, BTBD19, BTBD8, BTD, BTLA, BTN2A1, BTN3A3, BUD23, BYSL, BZW1, BZW2, C1QBP,
C1QTNF9, C1QTNF9B, C1S, C2, C2CD2, C3, C5, C6, CABIN1, CACHD1, CACNA1A, CACNA1D, CACNA1G, CACNA1H, CACNA1I, CACNA1S, CACNA2D1, CACNG3, CADM2, CALHM2, CALR, CALR3, CAMK2A, CAMK4, CAMSAP2,
CAMTA2, CAND2, CAPN14, CAPS, CARD11, CARMIL2, CASKIN2, CASP1, CASP10, CASP4, CASP8, CASP8AP2, CASQ1, CASR, CASZ1, CATSPER2, CATSPERG, CBLL2, CBLN1, CBLN2, CCAR1, CCDC107, CCDC120, CCDC141, CCDC144NL,
CCDC146, CCDC150, CCDC33, CCDC39, CCDC42, CCDC47, CCDC57, CCDC63, CCDC66, CCDC8, CCDC80, CCDC85A, CCDC88C, CCL2, CCN3, CCN5, CCNE2, CCT6A, CD163L1, CD1A, CD1E, CD2, CD22, CD276, CD2BP2,
CD302, CD4, CD40LG, CD47, CD5L, CD70, CD86, CDAN1, CDC42BPA, CDC50A, CDC73, CDCP1, CDCP2, CDH12, CDH18, CDH19, CDH23, CDH4, CDH5, CDH7, CDH9, CDHR1, CDK13, CDK18, CDK19,
CDK2, CDK5RAP1, CDK5RAP2, CDK6, CDKL5, CDKN2D, CDSN, CDV3, CEACAM19, CEACAM5, CELF5, CELSR2, CELSR3, CENPB, CENPF, CENPV, CEP120, CEP128, CEP170, CEP170B, CEP250, CEP295, CEP350, CEP83, CEP95,
CEP97, CERK, CETP, CFAP44, CFAP46, CFAP65, CFAP74, CFH, CFTR, CGNL1, CHD2, CHD7, CHD8, CHD9, CHGA, CHL1, CHN1, CHPF, CHPF2, CHRM5, CHRNA10, CHRNB1, CHRNB4, CHRNG, CHST14,
CHST6, CHTF18, CHUK, CIAO3, CIC, CIMAP1A, CIMIP2A, CKAP2L, CLASP1, CLASP2, CLCN7, CLCNKA, CLDN14, CLDN9, CLDND1, CLEC1B, CLEC4E, CLEC4F, CLIP2, CLK2, CLN3, CLPP, CLSTN1, CLTCL1, CMKLR1,
CMYA5, CNKSR1, CNOT10, CNOT6L, CNOT8, CNOT9, CNP, CNTLN, CNTN3, CNTN4, CNTN5, CNTN6, CNTNAP2, CNTNAP5, COA7, COASY, COG2, COL11A1, COL12A1, COL13A1, COL16A1, COL17A1, COL18A1, COL1A2, COL22A1,
COL23A1, COL24A1, COL28A1, COL2A1, COL4A2, COL4A4, COL4A5, COL5A1, COL5A2, COL6A5, COL7A1, COLEC12, COLQ, COPA, COPB1, COPB2, COPG1, COPS2, COPS7B, COPZ2, COQ5, CORO1C, CPD, CPEB1, CPNE6,
CPNE8, CPSF1, CPSF7, CPT1B, CPTP, CPXM1, CPXM2, CPZ, CR2, CRACR2B, CRAMP1, CRAT, CRB1, CREB3L2, CREB5, CREM, CRISP3, CRISPLD1, CRK, CRLF1, CRPPA, CRY1, CRYBB1, CRYBG3, CRYGB,
CSE1L, CSMD1, CSMD3, CSNK2A2, CSRNP1, CSTF2T, CTC1, CTDSPL2, CTPS2, CTTNBP2, CTXN1, CUBN, CUL1, CUL2, CUX1, CUX2, CUZD1, CWC25, CWF19L1, CXCR6, CXXC5, CYB561D1, CYB5R4, CYBB, CYFIP1,
CYLC1, CYLC2, CYP26B1, CYP27C1, CYP2C9, CYP2R1, CYP2S1, CYP3A43, CYP4B1, CYP4F11, CYP4F2, CYP4X1, CYP51A1, CYTH1, DAAM2, DAG1, DAGLA, DAZAP1, DAZAP2, DAZL, DBNDD2, DBT, DCAF1, DCAF11, DCAF4L1,
DCAF4L2, DCAF6, DCDC2, DCDC2B, DCHS1, DCLRE1A, DCST1, DCST2, DCTN1, DCX, DDB1, DDHD1, DDI1, DDIT3, DDX11, DDX12P, DDX17, DDX24, DDX27, DDX28, DDX31, DDX41, DDX60L, DEDD, DELEC1,
DENND1A, DENND2B, DENND3, DENND4A, DENND4B, DEPDC1, DGCR2, DGKD, DGKQ, DHX30, DHX35, DHX36, DHX8, DHX9, DIAPH1, DIP2A, DIP2C, DLEC1, DLGAP2, DLGAP4, DLX3, DMBX1, DMD, DMP1, DMRTA2,
DMRTC2, DMXL1, DNA2, DNAAF10, DNAAF3, DNAH10, DNAH11, DNAH14, DNAH17, DNAH2, DNAH3, DNAH5, DNAH6, DNAH7, DNAH8, DNAH9, DNAJC2, DNAJC25, DNASE2B, DNM2, DNMBP, DNMT3L, DNPEP, DOCK3, DOCK4,
DOCK7, DOT1L, DPEP1, DPEP3, DPH2, DPH5, DPP10, DPP4, DPP7, DPP9, DPY19L2, DPY19L3, DRC3, DRC5, DRD3, DSCAM, DSCAML1, DSG1, DSG2, DSG3, DST, DTX2, DTX3L, DUSP10, DUSP11,
DYNC1H1, DYNC1I2, DYNC1LI1, DYNC2H1, DYNC2I1, DYNC2LI1, DYRK4, DYSF, DZANK1, DZIP3, E2F2, E2F6, EBF4, ECI1, ECM2, ECPAS, EDC4, EDEM3, EDN1, EDNRA, EED, EEF1D, EEF1DP1, EEF1G, EEIG1,
EEPD1, EFCAB10, EFCAB5, EFCAB7, EFR3A, EFTUD2, EGFLAM, EHBP1L1, EHD2, EIF1AX, EIF2D, EIF4E2, EIF4G1, EIF5B, ELAC1, ELL2, ELMO1, ELMO2, ELN, ELOA, ELOA2, ELOC, ELP1, EML1, EMX2,
ENAH, ENAM, ENC1, ENDOD1, ENPP6, ENTR1, ENTREP3, EP400, EPAS1, EPB41, EPB41L2, EPB41L3, EPB41L5, EPC1, EPG5, EPHA4, EPHA6, EPHA7, EPHA8, EPHX2, EPHX3, EPN2, EPPIN, EPPK1, EPS8L3,
ERBB2, ERCC6L2, ERF, ERG, ERGIC3, ERLIN1, ESCO1, ESD, ESF1, ESPL1, ESR2, ESRP1, ETAA1, ETFA, ETFDH, ETV7, EXOC3L1, EXOC5, EXOC7, EXPH5, EXT2, EXTL1, EZH2, F12, F2R,
F5, FAF1, FAF2, FAHD2B, FAM133B, FAM13B, FAM149B1, FAM151A, FAM168B, FAM171B, FAM184A, FAM186B, FAM193A, FAM20B, FAM234A, FAM25A, FAM47A, FAM47B, FAM50B, FAM53C, FANCA, FANCD2, FANCF, FANCL, FASTKD1,
FAT1, FAT3, FAT4, FATE1, FBH1, FBLIM1, FBLN5, FBLN7, FBN3, FBRS, FBXL19, FBXL22, FBXO10, FBXO22, FBXO24, FBXO34, FBXO38, FBXO39, FBXO45, FBXO47, FBXW10B, FCAMR, FCGBP, FCGR3A, FCHO1,
FCHSD1, FCRL1, FCRL2, FCRLB, FDFT1, FEM1B, FER1L5, FER1L6, FEZF2, FGA, FGFR4, FHIP1A, FHIP1B, FHOD3, FILIP1, FILIP1L, FIS1, FKBP1C, FLI1, FLNA, FLNB, FLNC, FLRT2, FLT3LG, FLT4,
FLVCR1, FMN1, FMO3, FMO4, FMO6P, FMOD, FNBP1, FNDC1, FNDC3B, FNIP2, FOCAD, FOSL1, FOSL2, FOXC1, FOXD4L1, FOXG1, FOXK1, FOXL2, FOXM1, FOXN1, FOXN3, FPR2, FRAS1, FREM2, FREM3,
FRG2B, FRMD4A, FRMPD1, FRRS1, FRYL, FSCB, FSIP1, FTCD, FUT4, FXR1, FYB1, FYCO1, FYN, FZD7, G3BP2, G6PC2, GABBR2, GABPB2, GABRG3, GAD1, GAL, GAL3ST1, GAL3ST4, GALNT17, GALNT2,
GALNT7, GALNTL5, GAN, GANC, GARIN3, GARS1, GAS2L2, GASK1B, GATA2, GATA3, GBA1, GBP3, GC, GCDH, GCK, GCKR, GCN1, GCNT2, GDA, GDE1, GDPD5, GEMIN4, GGT6, GIMAP1, GJA3,
GJA8, GJB7, GJC3, GLB1L2, GLB1L3, GLDC, GLDN, GLE1, GLG1, GLIS3, GLP1R, GLRX, GLT1D1, GLT8D2, GLYATL1, GMEB2, GMNC, GMPS, GNA11, GNA14, GNAS, GNPTAB, GNS, GOLGA3, GOLGB1,
GON4L, GORAB, GORASP2, GPAT2, GPAT3, GPATCH1, GPATCH2, GPC1, GPC6, GPCPD1, GPNMB, GPR108, GPR132, GPR155, GPR156, GPR157, GPR158, GPR173, GPR39, GPR50, GPR61, GPR65, GPR75, GPRASP2, GPRC5C,
GRAMD1C, GRAMD4, GREB1, GREB1L, GRIA4, GRID1, GRID2IP, GRIK2, GRIK3, GRIK5, GRIN2A, GRIP1, GRIP2, GRK7, GRM2, GRPR, GRWD1, GRXCR2, GSDMA, GSDMC, GSK3A, GSPT1, GSPT2, GSTA4, GSTM2,
GTF2F1, GTF3A, GTF3C1, GTF3C4, GTPBP4, GUCY2C, GUCY2D, GYS2, H2AC16, H2AZ2, H3-4, H3C11, H3C7, HACD1, HADHB, HAS3, HAUS7, HCAR2, HCN1, HCRTR2, HDAC4, HDDC3, HDGF, HDLBP, HEATR4,
HEATR5B, HECTD2, HECW1, HELZ, HELZ2, HERC1, HERC2, HERC4, HES1, HES3, HEXA, HEXD, HGS, HHAT, HHATL, HHIPL1, HHIPL2, HINT2, HIPK2, HIPK4, HIRA, HMCN1, HMG20A, HMGCS1, HMGXB3,
HNRNPAB, HNRNPK, HNRNPL, HNRNPUL1, HOMER2, HOMEZ, HOXA1, HOXA3, HOXB3, HOXB7, HOXD13, HPSE, HRH2, HRH4, HS6ST2, HSF2, HSP90B1, HSPA1L, HSPA6, HSPB2, HSPD1, HSPG2, HTATIP2, HTR5A, HTT,
HYAL1, HYDIN, IARS2, ICA1, ICE2, IDH2, IDH3B, IDO1, IFIT5, IFRD2, IFT122, IFT38, IFT52, IFT54, IFT57, IGDCC3, IGF2BP2, IGFALS, IGFN1, IGHV1OR15-9, IGHV1OR21-1, IGSF10, IGSF22, IGSF9, IGSF9B,
IKBKE, IKZF3, IL17RB, IL17RC, IL1RAP, IL1RAPL2, IL23R, IL24, IL2RB, IL31, IL5RA, IL9, IMP3, IMPA1, IMPA2, IMPACT, IMPDH1, IMPG2, INA, INHA, INO80D, INPP5E, INPP5F, INPP5J, INPPL1,
INSM1, INSM2, INSR, INSRR, INTS3, INTS5, INTS7, INTS8, IPO11, IPO7, IPO8, IPO9, IQCH, IQGAP2, IQGAP3, IQSEC2, IQSEC3, IRAG1, IRF2BP2, IRF2BPL, IRF9, IRS1, IRS4, ISM2, ITCH,
ITGA10, ITGAX, ITGB1, ITGB5, ITGB8, ITGBL1, ITIH1, ITIH2, ITIH3, ITIH4, ITIH6, ITK, ITPR1, ITPR2, ITPR3, ITPRIPL1, ITPRIPL2, ITSN1, JAKMIP3, JARID2, JAZF1, JCAD, JKAMP, JMJD4, JMJD8,
JPH1, JPH2, KANK2, KANK4, KANSL1, KANSL3, KAT14, KAT2A, KAT7, KATNA1, KATNIP, KCNB1, KCNB2, KCNC4, KCND1, KCND3, KCNJ16, KCNJ4, KCNK12, KCNK15, KCNK17, KCNK2, KCNMA1, KCNN3, KCNQ3,
KCNQ5, KCNT2, KCTD8, KDELR1, KDM1A, KDM2A, KDM4C, KDM5A, KDM7A, KHDRBS3, KIAA0319, KIAA1210, KIAA1549, KIAA1614, KIAA1671, KIF16B, KIF19, KIF1B, KIF20B, KIF21A, KIF21B, KIF24, KIF26B, KIF27, KIF9,
KIR3DL2, KIR3DL3, KIRREL1, KLB, KLC1, KLF11, KLHL13, KLHL20, KLHL26, KLHL29, KLHL32, KLK2, KLRC1, KLRC2, KMO, KMT2A, KMT2C, KMT2D, KNDC1, KNG1, KNL1, KPRP, KPTN, KRABD3, KRAS,
KRT1, KRT12, KRT15, KRT19, KRT26, KRT31, KRT35, KRT36, KRT7, KRT85, KRT8P11, KRTAP12-4, KRTAP29-1, KRTAP4-3, KRTAP4-7, KSR1, KSR2, KYNU, L3MBTL1, L3MBTL4, LAIR2, LAMA2, LAMA3, LAMA5, LAMB2,
LAMB4, LAMC2, LAMP2, LANCL3, LARGE1, LARP4B, LARP6, LARP7, LBX1, LCA5L, LCE2B, LCE2C, LCE4A, LDHD, LDLRAD2, LDLRAP1, LEF1, LEMD2, LENG8, LGALS8, LGR4, LGR5, LGSN, LIG3, LILRA6,
LILRB4, LILRB5, LIMS1, LINGO1, LINGO2, LIPE, LIPF, LIPN, LIPT1, LLGL1, LMCD1, LMF1, LMLN, LMTK2, LNPK, LPCAT1, LPCAT2, LPIN1, LPIN3, LRATD2, LRGUK, LRIF1, LRIG1, LRIT3, LRP1,
LRP12, LRP1B, LRP4, LRP6, LRP8, LRPPRC, LRRC14, LRRC32, LRRC39, LRRC49, LRRC52, LRRC69, LRRC7, LRRC71, LRRC8C, LRRC8D, LRRIQ1, LSM14B, LSS, LTA4H, LTB, LTBP1, LTBP2, LUZP1, LY6G6F,
LY75, LY96, LYST, MADD, MAG, MAGEC1, MAGEC3, MAGEF1, MAMDC2, MAMSTR, MAN2A1, MAN2C1, MANBAL, MAOB, MAP10, MAP1B, MAP1S, MAP2K4, MAP3K1, MAP3K13, MAP3K15, MAP3K19, MAP3K4, MAP3K6, MAP4K1,
MAP4K2, MAP4K4, MAP7, MAP7D2, MAP9, MAPK1IP1L, MAPK7, MAPK8IP3, MAPKBP1, MARCHF4, MARCKSL1, MAST1, MATN2, MATN4, MAVS, MBD5, MBOAT1, MC1R, MCAM, MCC, MCCC1, MCF2L, MCM2, MCM3, MCM4,
MCM8, MCM9, MDGA1, MDN1, MDS2, MEA1, MECP2, MECR, MED1, MED12, MED13, MED13L, MED14, MED23, MED25, MED26, MED7, MEF2B, MEGF10, MEGF11, MEGF8, MEIS1, MEIS2, MELK, MELTF,
MEOX2, METTL16, METTL2A, METTL2B, METTL4, METTL6, MFAP1, MGA, MGAT1, MGAT2, MGAT4C, MGST1, MIA2, MICAL3, MINDY2, MINDY4, MKI67, MLLT1, MMADHC, MMD2, MMP11, MMP16, MMP20, MMP26, MMRN2,
MMUT, MOB3B, MON2, MORC1, MORC3, MPDU1, MPDZ, MPG, MPI, MPP3, MPP4, MPP7, MPPED2, MRE11, MRGPRX3, MRI1, MRM2, MROH1, MROH2B, MROH7, MRPL2, MRPS18B, MRPS5, MRPS6, MRRF,
MS4A7, MSH6, MSI2, MSMO1, MSRA, MST1R, MTA2, MTBP, MTCL2, MTF1, MTFMT, MTFR1, MTHFD1, MTHFD2L, MTHFSD, MTIF2, MTMR1, MTMR7, MTO1, MTOR, MTR, MTX1, MUC12, MUC16, MUC17,
MUC2, MUC3A, MUC3B, MUC4, MUC5AC, MUC5B, MUC6, MUS81, MUTYH, MVB12B, MXRA7, MXRA8, MYBBP1A, MYBPC2, MYBPC3, MYD88, MYEF2, MYH1, MYH10, MYH11, MYH14, MYH4, MYH7, MYH8, MYH9,
MYL11, MYNN, MYO15A, MYO18A, MYO18B, MYO1D, MYO1F, MYO3B, MYO9A, MYOC, MYOG, MYOM1, MYRIP, MYT1, MZF1, N4BP2L2, NAA30, NAA50, NAALADL1, NACA, NADK, NADSYN1, NAE1, NALCN, NAMPT,
NANP, NARF, NAV2, NBAS, NBEA, NBEAL1, NBEAL2, NBN, NBPF6, NBR1, NCAM1, NCAPG, NCBP2L, NCDN, NCF4, NCK2, NCKAP1L, NCKAP5, NCKAP5L, NCOA2, NCOA3, NCOA5, NCOR2, NCR1, NDST2,
NDST4, NDUFA11, NDUFAF1, NDUFAF3, NDUFS1, NDUFS2, NEB, NECTIN4, NEDD4L, NEDD9, NEFH, NEIL3, NEK6, NEK9, NELFCD, NELL1, NELL2, NEURL4, NEUROG1, NEXN, NF1, NFATC3, NFATC4, NFKB1, NFKBIE,
NFXL1, NGEF, NHLH1, NID2, NIN, NINJ2, NIPSNAP1, NIPSNAP3B, NISCH, NKX2-1, NKX2-3, NLGN1, NLRC5, NLRP1, NLRP11, NLRP12, NLRP13, NLRP3, NLRP9, NMD3, NME7, NME8, NME9, NNT, NOC4L,
NOCT, NOL6, NOMO1, NOS1, NOS3, NOTUM, NOX3, NPAS3, NPEPPS, NPHP1, NPHS1, NPLOC4, NPM1, NPNT, NPRL3, NPTN, NR2F1, NR3C1, NRF1, NRP2, NRROS, NRSN2, NRXN2, NRXN3, NSA2,
NSD1, NSD2, NSF, NSMF, NSUN2, NSUN4, NT5C2, NT5DC2, NTN5, NTRK3, NTSR1, NUAK2, NUB1, NUDT10, NUFIP2, NUMA1, NUMB, NUP133, NUP188, NUP210, NUP37, NUP42, NUTM2A, NUTM2D, NUTM2G,
NXF1, NXN, NYX, OAS1, OAT, OBSCN, OBSL1, OCEL1, OCSTAMP, ODAD4, ODC1, OGDH, OGG1, OGT, OIP5, OLFM2, ONECUT2, OPLAH, OPRK1, OPRPN, OPTC, OR10A7, OR10G9, OR10H1, OR10J1,
OR11G2, OR11H6, OR13C9, OR14A2, OR14I1, OR14J1, OR14K1, OR2A7, OR2G2, OR2G6, OR2J2, OR2L13, OR2M2, OR2M4, OR2T3, OR2T34, OR2T35, OR2Z1, OR3A2, OR4A16, OR4D1, OR4K1, OR4N4, OR4Q3, OR51E1,
OR51I2, OR51S1, OR51T1, OR52A4P, OR5D13, OR5H14, OR5H2, OR5L2, OR5V1, OR6A2, OR6C6, OR6C76, OR6F1, OR6K2, OR6P1, OR7G1, OR8D1, OR8K3, OR8K5, ORAI3, OSBPL10, OSBPL3, OSBPL7, OSMR, OTOGL,
OTP, OTUB2, OTX1, OXA1L, OXR1, OXSM, OXSR1, P2RX2, P2RY11, P3H1, P3H2, P4HTM, PAAF1, PACS1, PACS2, PADI1, PADI2, PAFAH2, PAH, PAK1, PAK6, PALB2, PALM2AKAP2, PAN2, PANK1,
PANK4, PANX2, PAPLN, PAPPA, PAPPA2, PARD3B, PARL, PARN, PARP1, PARP15, PARP3, PARP9, PARS2, PAX7, PAXBP1, PBX4, PC, PCDH1, PCDH10, PCDH11X, PCDH15, PCDH17, PCDH20, PCDH7, PCDH9,
PCDHA1, PCDHA10, PCDHA11, PCDHA12, PCDHA13, PCDHA2, PCDHA3, PCDHA4, PCDHA5, PCDHA6, PCDHA7, PCDHA8, PCDHA9, PCDHAC1, PCDHAC2, PCDHB10, PCDHB11, PCDHB4, PCDHB5, PCDHB6, PCDHB7, PCDHGA1, PCDHGA3, PCDHGA5, PCDHGB6,
PCDHGC4, PCLO, PCMTD2, PCNT, PCNX1, PCNX2, PCNX3, PCOLCE2, PCSK5, PCSK6, PCYOX1, PCYT1A, PDCD11, PDCD4, PDCD6IP, PDE11A, PDE3B, PDE4A, PDE4DIP, PDE6A, PDE8A, PDE9A, PDGFRA, PDGFRB, PDLIM5,
PDP2, PDS5A, PDX1, PDYN, PDZRN4, PEAK1, PEDS1, PELP1, PER1, PER3, PEX5L, PFKFB2, PGAM2, PGAM4, PGAP1, PGAP6, PGBD4, PGF, PGGT1B, PGK2, PGLYRP3, PGLYRP4, PGM2L1, PGR, PGS1,
PHC2, PHF14, PHF2, PHF21B, PHF24, PHF3, PHF8, PHIP, PHYHD1, PI4K2A, PIEZO2, PIGM, PIGN, PIGO, PIGR, PIGW, PIGZ, PIK3C2B, PIK3CD, PIK3CG, PINX1, PIPOX, PITPNC1, PITPNM1, PIWIL1,
PIWIL4, PJVK, PKD1, PKD1L1, PKD1L3, PKD2L2, PKDREJ, PKHD1, PKHD1L1, PKLR, PKN1, PKP1, PLA2G2C, PLA2G4D, PLA2G6, PLAGL1, PLAGL2, PLCB4, PLCD1, PLCE1, PLCG2, PLCH1, PLCL1, PLEC, PLEKHA3,
PLEKHA4, PLEKHA8, PLEKHG2, PLEKHG4, PLEKHH2, PLEKHM1, PLEKHM2, PLIN5, PLPP1, PLPP3, PLSCR5, PLVAP, PLXNA2, PLXNB1, PLXNC1, PMEL, PMFBP1, PML, PMPCA, PNCK, PNMA5, PNMA8B, PNMT, POC5, POF1B,
POLA1, POLN, POLQ, POLR1B, POLR2A, POLR2B, POLR3A, POLR3F, POLRMT, POM121L2, POMGNT1, POR, POTEA, POTEC, POU1F1, POU5F1B, PPAN-P2RY11, PPFIA4, PPFIBP1, PPIL4, PPL, PPOX, PPP1CB, PPP1R10, PPP1R12A,
PPP1R15B, PPP1R37, PPP3CA, PPP3CB, PPP3CC, PPP4R1, PPP4R3A, PPP6R1, PPRC1, PRAF2, PRAG1, PRB1, PRDM11, PRDM2, PREX2, PRG4, PRKAR1B, PRKCA, PRKCSH, PRKDC, PRKG1, PRLR, PRMT3, PRMT9, PROM2,
PRPF6, PRPF8, PRPS1L1, PRR12, PRR13, PRR14L, PRR23A, PRR5, PRRC2A, PRSS38, PRUNE2, PSEN2, PSG4, PSMB4, PSMC4, PSMD5, PTBP3, PTCH2, PTH2R, PTK2, PTPDC1, PTPN14, PTPN23, PTPN3, PTPN5,
PTPN9, PTPRA, PTPRB, PTPRF, PTPRN, PTPRR, PTPRS, PTPRT, PUDP, PUM1, PUM2, PUM3, PVR, PWWP3B, PXDN, PYCARD, QARS, QPCT, QRICH1, QSOX1, QSOX2, QTRT1, RAB13, RAB24, RAB31,
RAB3GAP1, RAB3GAP2, RAB40B, RABGGTA, RAD18, RAD21, RAD23B, RAD50, RAD51AP2, RAD51B, RAD54L, RAD54L2, RAD9A, RAD9B, RAG1, RAI1, RAI2, RALGAPA1, RALGAPB, RALGPS1, RANBP2, RANBP6, RANBP9, RAP1GAP2, RAPGEF2,
RAPH1, RARS2, RASD2, RASGRF1, RASGRP4, RASL12, RASSF5, RAX2, RB1CC1, RBAK, RBBP5, RBBP8, RBFA, RBM12B, RBM19, RBM23, RBM8A, RBMS2, RBPJL, RC3H1, RCAN1, RCC1L, RCC2, RCOR2, RCOR3,
RCSD1, RECQL4, REG3G, REPIN1, RERG, RET, RETNLB, RFTN2, RFX1, RFX3, RFXANK, RGL1, RGL3, RGS11, RGS12, RGS3, RGS4, RGS9, RHBDF1, RHOQ, RHPN2, RIC1, RIC8A, RICTOR, RIMS2,
RIMS4, RING1, RIPOR3, RMND5A, RMND5B, RNF10, RNF135, RNF139, RNF145, RNF213, RNF215, RNF32, RNFT1, ROBO1, ROR1, RP1L1, RPA2, RPL15, RPL21, RPL31, RPUSD3, RRBP1, RREB1, RRP1, RRP8,
RRP9, RSAD1, RSBN1L, RSPH9, RSPO1, RSRC1, RTEL1, RTL1, RTL5, RTN4IP1, RUBCN, RUBCNL, RUFY4, RUSC1, RUVBL2, RWDD2B, RWDD4, RYR1, RYR2, RYR3, S100A13, S1PR1, SAA4, SACK1G, SAFB,
SAG, SALL1, SALL2, SALL4, SAMD14, SAMD4B, SAMD9L, SART3, SATB1, SBDS, SBF1, SBNO1, SCAF1, SCAF11, SCAF4, SCAI, SCAMP5, SCAND3, SCEL, SCIN, SCLT1, SCML2, SCN10A, SCN1A, SCN3A,
SCN4A, SCN5A, SCN7A, SCO1, SCTR, SCUBE3, SCYL2, SDAD1, SEC16A, SEC23B, SEC24B, SEC31A, SEC63, SECISBP2L, SELENON, SELL, SEMA3A, SEMA3D, SEMA3G, SEMA4A, SEMA5B, SEMA6A, SEMA7A, SENP6, SENP7,
SEPSECS, SEPTIN10, SEPTIN4, SEPTIN9, SERINC1, SERPINA1, SERPINA10, SERPINB8, SERTAD4, SESN2, SETD2, SETD5, SEZ6, SEZ6L2, SF1, SF3A2, SFRP1, SGCD, SH2D4A, SH2D5, SH3GLB2, SH3PXD2B, SHC2, SHC3, SHD,
SHE, SHISA4, SHPRH, SHROOM1, SHROOM2, SHROOM3, SIDT1, SIGLEC11, SIK3, SIM1, SIPA1L1, SIRT2, SIRT5, SIX4, SIX5, SKIC3, SKIL, SLAIN2, SLC10A4, SLC10A5, SLC11A2, SLC12A8, SLC13A2, SLC15A3, SLC15A4,
SLC17A3, SLC1A6, SLC22A11, SLC22A14, SLC22A15, SLC22A2, SLC22A8, SLC23A2, SLC24A4, SLC25A11, SLC25A16, SLC25A20, SLC25A28, SLC25A36, SLC25A51, SLC26A10P, SLC26A3, SLC26A7, SLC26A8, SLC2A10, SLC2A7, SLC30A10, SLC33A1, SLC33A2, SLC34A1,
SLC35E3, SLC38A1, SLC38A2, SLC39A10, SLC41A1, SLC43A2, SLC44A1, SLC45A1, SLC45A2, SLC45A3, SLC46A2, SLC46A3, SLC47A2, SLC4A11, SLC4A1AP, SLC4A2, SLC4A4, SLC4A8, SLC52A3, SLC5A11, SLC61A1, SLC6A12, SLC6A13, SLC6A16, SLC6A2,
SLC6A20, SLC6A4, SLC7A5, SLC8B1, SLC9A1, SLC9A4, SLC9C1, SLCO1A2, SLCO1B7, SLCO3A1, SLFN5, SLIT1, SLIT3, SLITRK5, SMAP1, SMARCA1, SMARCA4, SMARCA5, SMARCAL1, SMARCC1, SMC2, SMG1, SMG5, SMOC1, SMPD1,
SMPD3, SMPDL3B, SMTN, SMU1, SMURF1, SMYD1, SNAP25, SNAP91, SNAPC4, SNRNP200, SNRPD1, SNRPG, SNTB1, SNTG2, SNX17, SNX18, SNX29, SNX5, SNX9, SOBP, SON, SORBS1, SORBS2, SORCS1, SORCS2,
SORCS3, SORL1, SOSTDC1, SP3, SP4, SPACA1, SPAG16, SPAG17, SPATA13, SPATA2, SPATA20, SPATA2L, SPATA3, SPATA31B1P, SPATC1, SPCS1, SPEG, SPEN, SPESP1, SPG11, SPINT1, SPOCK3, SPOPL, SPPL2A, SPRED3,
SPRY1, SPTA1, SPTBN5, SPTLC3, SQOR, SRCAP, SREBF2, SRPK2, SRRM1, SRSF5, SSC4D, SSX6P, ST3GAL5, ST7, ST8SIA4, ST8SIA5, STAB1, STAG1, STAG3, STARD9, STAU2, STEAP4, STH, STIM2, STING1,
STK17A, STK31, STK32B, STON2, STRA6, STRADB, STRIP1, STRIP2, STRN, STT3A, STX1B, STXBP1, STXBP6, STYXL2, SUCLG1, SUCLG2, SULT1A1, SULT1B1, SULT2A1, SUPT6H, SUPT7L, SV2A, SV2B, SVEP1, SWT1,
SYCP1, SYF2, SYK, SYMPK, SYNE1, SYNE2, SYNGAP1, SYNGR2, SYNJ2, SYNPO2, SYT11, SYT2, SYTL2, SZT2, TAAR1, TAAR6, TACC3, TACR2, TAF1, TAF15, TAF1A, TAF4B, TAF5L, TAF7L, TANGO6,
TAOK2, TAP2, TARBP1, TARBP2, TARS1, TAS1R3, TAS2R10, TASOR, TATDN3, TBC1D10B, TBC1D17, TBC1D20, TBC1D26, TBC1D31, TBC1D3F, TBC1D5, TBCD, TBX4, TBXAS1, TBXT, TCAF2, TCAP, TCF15, TCF25, TCF7L1,
TCFL5, TCHH, TCHHL1, TCN2, TCOF1, TCTN2, TDO2, TDRD1, TDRD12, TDRD5, TDRD7, TDRD9, TDRKH, TEAD1, TEAD4, TECPR1, TECPR2, TECRL, TECTA, TEKTL1, TENM4, TENT2, TENT4A, TEP1, TEPSIN,
TESK1, TESMIN, TEX14, TEX35, TFAP2B, TFAP2D, TFE3, TFIP11, TG, TGFB2, TGM1, TGM3, TGM7, THADA, THBS3, THEMIS, THNSL1, THNSL2, THRAP3, TIAM1, TIGD6, TIGD7, TIMM17A, TIMM8B, TIMMDC1,
TINAGL1, TIPIN, TKFC, TKT, TKTL2, TLE2, TLE3, TLL1, TLR5, TLR6, TM2D3, TM7SF2, TMC2, TMC5, TMC8, TMCO4, TMCO5A, TMEFF1, TMEM131, TMEM131L, TMEM132C, TMEM132D, TMEM143, TMEM150C, TMEM161A,
TMEM184C, TMEM198, TMEM214, TMEM239, TMEM31, TMEM39A, TMEM50A, TMEM63A, TMEM71, TMEM79, TMEM9, TMEM94, TMIE, TMPRSS11B, TMPRSS11D, TMPRSS11E, TMPRSS9, TNC, TNFAIP3, TNFRSF1A, TNFSF10, TNFSF12-TNFSF13, TNFSF13, TNIK, TNIP1,
TNK2, TNKS2, TNN, TNPO2, TNPO3, TNR, TNRC18, TNRC6A, TNRC6C, TNS1, TNS3, TNS4, TNXB, TOM1, TOMM6, TONSL, TOP3A, TOPBP1, TOPORS, TOX, TOX2, TP53BP1, TP53BP2, TP63, TPBG,
TPM3, TPPP2, TPR, TPSG1, TPTE, TRAF1, TRAF2, TRAF3IP3, TRAK2, TRAM1, TRANK1, TRAPPC3, TRAPPC9, TREH, TRIM10, TRIM16, TRIM24, TRIM28, TRIM29, TRIM33, TRIM42, TRIM46, TRIM62, TRIM64C, TRIM69,
TRIM74, TRIM9, TRIO, TRIOBP, TRIP11, TRIP12, TRMT13, TRMT2B, TROAP, TRPC6, TRPM3, TRPM4, TRPM6, TRPM7, TRPV1, TRPV2, TSC1, TSC22D2, TSC22D4, TSLIG3A, TSPAN15, TSPAN18, TSPYL2, TSPYL4, TSSK1B,
TTC12, TTC19, TTC28, TTF1, TTI1, TTL, TTLL2, TTN, TTPAL, TTYH3, TUB, TUBA1A, TUBA1C, TUBA3C, TUBG2, TUBGCP4, TULP4, TVP23C, TYR, U2SURP, UAP1, UBAC2, UBAP2L, UBE2D3, UBE2I,
UBE2O, UBE2Q1, UBE2R2, UBE3C, UBE4B, UBQLN2, UBR1, UBR3, UBR4, UBXN6, UCP3, UFL1, UGDH, UGP2, UGT1A1, UGT1A10, UGT2B15, UHRF1, UHRF2, ULBP3, ULK1, ULK2, ULK3, UNC119, UNC13A,
UNC13C, UNC5C, UNC79, UNK, UPF1, UPF3B, UPK2, UPK3B, URB1, URB2, USH2A, USP19, USP26, USP31, USP32, USP35, USP4, USP42, USP47, USP54, USP6, USP9X, UTP20, UTRN, UTS2R,
UVRAG, VAMP5, VASH2, VAV1, VCAN, VCPIP1, VEPH1, VHLL, VILL, VN1R2, VNN1, VPS13A, VPS13B, VPS13C, VPS13D, VPS18, VPS37B, VPS50, VPS54, VWA2, VWA3B, WASF2, WASF3, WBP1L, WBP2NL,
WDFY4, WDR18, WDR24, WDR35, WDR4, WDR48, WDR6, WDR64, WDR74, WDR75, WDR81, WDR83, WDR86, WDR90, WDR91, WDR93, WDSUB1, WFIKKN1, WHAMM, WIPF1, WIPI1, WNK4, WNT10A, WNT10B, WNT2,
WRN, WWC1, WWC2, WWP2, XDH, XKR3, XPO1, XPO5, XPO6, XRN2, XXYLT1, YEATS4, YIF1B, YKT6, YLPM1, YME1L1, YPEL2, ZBTB11, ZBTB14, ZBTB16, ZBTB21, ZBTB24, ZBTB37, ZBTB39, ZBTB49,
ZC3H13, ZC3H18, ZC3H4, ZC3H6, ZC3H7B, ZCCHC10, ZCCHC2, ZCCHC3, ZDBF2, ZDHHC11B, ZDHHC14, ZDHHC3, ZDHHC5, ZDHHC8, ZFAND4, ZFAT, ZFC3H1, ZFHX2, ZFHX3, ZFP64, ZFR, ZFYVE26, ZHX2, ZHX3, ZIC1,
ZKSCAN8, ZMIZ1, ZMYM2, ZMYM4, ZMYM5, ZMYND8, ZNF107, ZNF135, ZNF141, ZNF142, ZNF148, ZNF180, ZNF2, ZNF202, ZNF213, ZNF221, ZNF23, ZNF234, ZNF236, ZNF239, ZNF24, ZNF251, ZNF252P, ZNF257, ZNF263,
ZNF276, ZNF280B, ZNF281, ZNF292, ZNF324, ZNF326, ZNF329, ZNF335, ZNF385D, ZNF391, ZNF396, ZNF425, ZNF429, ZNF440, ZNF446, ZNF449, ZNF451, ZNF460, ZNF467, ZNF470, ZNF474, ZNF483, ZNF512, ZNF512B, ZNF518A,
ZNF526, ZNF551, ZNF557, ZNF566, ZNF567, ZNF568, ZNF575, ZNF577, ZNF593, ZNF594, ZNF608, ZNF609, ZNF621, ZNF623, ZNF628, ZNF629, ZNF638, ZNF644, ZNF646, ZNF66, ZNF697, ZNF703, ZNF71, ZNF724, ZNF725P,
ZNF740, ZNF746, ZNF749, ZNF764, ZNF777, ZNF778, ZNF782, ZNF784, ZNF791, ZNF827, ZNF831, ZSCAN2, ZSCAN5A, ZSCAN5C, ZYG11A
